Organism: Homo sapiens
Source: Orphanet rare diseases and associated genes

Associated genes (1):
- ABCB4 (ATP binding cassette subfamily B member 4): disease-causing germline mutation(s) (loss of function), PMID:17726488 PMID:21119540

Disease: Progressive familial intrahepatic cholestasis type 3
Progressive familial intrahepatic cholestasis type 3 (PFIC3), a type of progressive familial intrahepatic cholestasis (PFIC), is a late-onset hereditary disorder in bile formation that is hepatocellular in origin. Onset may occur from infancy to young adulthood.
Identifier: ORPHA:79305
Parent terms: is a Progressive familial intrahepatic cholestasis
